Organism: Homo sapiens
Source: Harmonizome dataset CCLE Cell Line Gene Mutation Profiles
Set type: cell line
Association: gene-cell line associations by mutation of gene in cell line
Measurement: gene mutation by hybrid capture sequencing

Genes (99):
ALPK2, PDZRN4, MCF2, TERT, NCAPD3, CSMD3, ETV1, ZBTB16, HLF, MN1, MGA, SRPK1, CEP43, TP63, FN1, BRDT, MTCL1, DNAH8, HERC2, PPP3R1, NEK3, RECQL4, WNK3, IRF4, EP300,
NCAM1, TACC3, GRIN2B, CHD8, GUCY2C, FMN2, MARK3, POMK, TPM3, STK25, STK31, CREB3L2, ULK4, CACNB2, POLG, RHOA, SIK3, PIK3CG, AURKC, ITPR2, TLK1, BMF, MAPKAPK3, CD160, VEGFC,
ATR, HSPA1A, MAP3K14, TNIK, MAP3K1, FBN2, GRIA3, RAPGEF2, TLE1, NEK1, DPYD, EPHA5, NR3C1, KSR2, MAF, ABCA3, HNF1A, ACACA, TP53, PDE4DIP, EIF4E, CHD9, NR1H2, ECM1, TMEM123,
ROR2, KLK7, TRIM28, PRKDC, CLTCL1, AKAP12, EPHA6, ACACB, CHD1, NPM1, SLC6A8, AFF3, MYT1, CASP9, TRPS1, ADAM28, PAX3, NCOA3, MAML3, TFEB, CXCL12, RPS6KL1, TTN, FGFR3

Set: NCIH2170
